# cholesterol 25-hydroxylase activity

Organism: Xenopus tropicalis
Source: Gene Ontology annotations
Aspect: molecular function
Evidence codes: IBA biological aspect of ancestor

Catalysis of the reaction: AH2 + cholesterol + O2 = 25-hydroxycholesterol + A + H2O.

Genes annotated directly (1):
- ch25h (cholesterol 25-hydroxylase): enables, IBA

Identifier: GO:0001567
Parent terms: is a steroid hydroxylase activity; is a oxidoreductase activity, acting on paired donors, with incorporation or reduction of molecular oxygen
